Organism: Xenopus laevis
Source: Alliance of Genome Resources disease annotations
Evidence codes: IEA electronic annotation

Associated genes (1):
- bms1.L (BMS1, ribosome biogenesis factor L homeolog): implicated via orthology, IEA based on BMS1 (Hsa)

Disease: nonsyndromic aplasia cutis congenita
A skin disease characterized by localized areas of missing skin that resemble ulcers or oopen wounds in new borns and that has material basis in heterozygous mutation in the BMS1 gene on chromosome 10q11.
Identifier: DOID:0080661
Synonyms: BMS1-RELATED CONDITION
Parent terms: is a ectodermal dysplasia
